Gene set: ccl13
Species: Homo sapiens
Database: Harmonizome dataset GeneRIF Biological Term Annotations
Description: chemokine (C-C motif) ligand 13. This antimicrobial gene is one of several Cys-Cys (CC) cytokine genes clustered on the q-arm of chromosome 17. Cytokines are a family of secreted proteins involved in immunoregulatory and inflammatory processes. The CC cytokines are proteins characterized by two adjacent cysteines. The cytokine encoded by this gene displays chemotactic activity for monocytes, lymphocytes, basophils and eosinophils, but not neutrophils. This chemokine plays a role in accumulation of leukocytes during inflammation. It may also be involved in the recruitment of monocytes into the arterial wall during artherosclerosis. [provided by RefSeq, Sep 2014] (NCBI Entrez Gene Database, 6357)
Set type: biological term
Association: gene-biological term associations from literature-supported statements describing functions of genes
Measurement: association by literature curation

Genes (13):
- PPARA (peroxisome proliferator activated receptor alpha)
- PPARG (peroxisome proliferator activated receptor gamma)
- CCL18 (C-C motif chemokine ligand 18)
- CCL13 (C-C motif chemokine ligand 13)
- CCL2 (C-C motif chemokine ligand 2)
- CCL22 (C-C motif chemokine ligand 22)
- CCL26 (C-C motif chemokine ligand 26)
- CCR2 (C-C motif chemokine receptor 2)
- CCR1 (C-C motif chemokine receptor 1)
- LGALSL (galectin like)
- IFNA2 (interferon alpha 2)
- CCL7 (C-C motif chemokine ligand 7)
- OSM (oncostatin M)
